microRNA set: transcription DNA-templated
Species: Mus musculus
Database: miEAA, miRPathDB GO Biological process mature

microRNAs (7):
mmu-miR-133b-3p mmu-miR-135b-5p mmu-miR-1932 mmu-miR-206-3p mmu-miR-369-5p mmu-miR-450a-5p mmu-miR-713
